# CAPNS2

Organism: Homo sapiens
Source: Enrichr library BioPlex 2017
Set type: proteins that physically interact with the named protein or belong to its complex
Resource: http://bioplex.hms.harvard.edu/

Genes (14):
ACTA2 ACTBL2 CAPN1 CAPNS1 CAST DNAAF19 FTH1 GLYR1 GMCL1 LIX1L NPPA RBFOX1 TBC1D22B ZIC1
